NEK2
Homo sapiens, miEAA, miRTarBase mature

microRNAs (7):
hsa-miR-1279, hsa-miR-128-3p, hsa-miR-186-5p, hsa-miR-4652-3p, hsa-miR-4668-5p, hsa-miR-4778-5p, hsa-miR-92a-3p
